Organism: Homo sapiens
Source: Gene Ontology annotations
Aspect: biological process
Evidence codes: IDA direct assay; IMP mutant phenotype

Genes annotated directly (8):
- UNC119 (unc-119 lipid binding chaperone): involved in, IMP PMID:14757743
- DOK7 (docking protein 7): involved in, IDA PMID:20603078
- LILRA5 (leukocyte immunoglobulin like receptor A5): involved in, IMP (occurs in monocyte) PMID:19009525
- NEDD9 (neural precursor cell expressed, developmentally down-regulated 9): involved in, IDA (has input PTK2) PMID:18256281
- CSF1R (colony stimulating factor 1 receptor): involved in, IMP PMID:7681396
- ABI1 (abl interactor 1): acts upstream of or within, IDA PMID:17101133
- CASS4 (Cas scaffold protein family member 4): involved in, IDA (has input PTK2) PMID:18256281
- SRCIN1 (SRC kinase signaling inhibitor 1): involved in, IDA PMID:17525734

GO term: positive regulation of protein tyrosine kinase activity
Any process that increases the rate, frequency, or extent of protein tyrosine kinase activity.
Identifier: GO:0061098
Parent terms: is a positive regulation of protein kinase activity; is a positive regulation of peptidyl-tyrosine phosphorylation; is a regulation of protein tyrosine kinase activity
